# SLC12A4

Organism: Homo sapiens
Source: Enrichr library BioPlex 2017
Set type: proteins that physically interact with the named protein or belong to its complex
Resource: http://bioplex.hms.harvard.edu/

Genes (16):
CHRND, ENTREP1, ENTREP3, GPR21, IL17RC, LGALS3, LGALS8, LGALS9, LGALS9C, LYPD6, NRN1, PCDHA3, PCDHB16, PTH1R, SLC17A2, TNFRSF10A
